melioidosis
Homo sapiens, Harmonizome dataset DISEASES Text-mining Gene-Disease Association Evidence Scores

A primary bacterial infectious disease that results_in infection, has_material_basis_in Burkholderia pseudomallei, which is transmitted_by contact with the contaminated water or soil. The infection has_symptom fever, has_symptom respiratory distress, has_symptom chest pain, and has_symptom stomach pain. (Human Disease Ontology, DOID_5052)

Set type: disease
Association: gene-disease associations from automated text-mining of biomedical literature
Measurement: association by text-mining

Genes (96):
LIPT2 TLR5 NLRC4 SCAF11 MYD88 SAMM50 TLR1 TLR4 LRP5 NCAPD3 TLR2 PASK YJU2B HSPD1 LY96 CARD17P TNF IFNE TLR6 UGDH IL4I1 IL27 IRF1 STK39 SOCS3
PCDH8 ERF TLR10 BCAM CAMP IRAK3 LTF TES ARG2 GALE IL18 BPGM PGAM2 RGN LAMP1 IL6 HES2 NLRP3 NME4 NME3 FAM120B PGAM1 PLAUR NFKBIA SERPINC1
THBD FLNB VIT RPIA TREM1 PDSS1 CXCL8 DECR1 IRAK1 CD4 OR10R2 CXCL9 IL1B PROCR UNG PROS1 DEFB4A GZMA PNPLA2 EEF1A1 PTAFR SERPINF2 DHFR NOD2 PLCG1
ACKR5 NAIP NBPF10 CALCR NOD1 MPO S1PR1 PDGFB LYZ ADSL WAPL TNFRSF1A ACO2 NFATC1 STAT1 NME2 OR10T2 HLA-DMA CCL2 COX5A PLA2G2A
